Organism: Homo sapiens
Source: Enrichr library MAGMA Drugs and Diseases
Set type: genes mapped to variants associated with a trait
Resource: https://github.com/nybell/drugsets/tree/main/DATA/GENESETS

Genes (10):
BLM, KAT2A, MAPK8, NR1H3, NR1I2, PPARG, RXRA, RXRB, RXRG, USP1

Gene list: Cutaneous T Cell Lymphoma CTCL
